Organism: Drosophila melanogaster
Source: ChIP-Atlas target genes
Method: ChIP-seq peaks within 1 kb of the transcription start site, averaged over public experiments; at most 1,000 genes are listed

Genes ranked by mean peak score (99):
- ctrip (circadian trip)
- CG14837 (uncharacterized protein)
- CG12115 (uncharacterized protein)
- CG12057 (uncharacterized protein)
- CG8034 (uncharacterized protein)
- ORY (Occludin-Related Y)
- disco-r (disco-related)
- CG11700 (uncharacterized protein)
- Tmem131 (Transmembrane protein 131)
- ATPCL (ATP citrate lyase)
- Ubi-p5E (Ubiquitin-5E)
- CanA-14F (Calcineurin A at 14F)
- Frq2 (Frequenin 2)
- CG43711 (uncharacterized protein)
- CG9289 (uncharacterized protein)
- CG13465 (uncharacterized protein)
- InR (Insulin-like receptor)
- CG4622 (uncharacterized protein)
- fab1 (fab1 kinase)
- CG33981 (uncharacterized protein)
- Sema1a (Semaphorin 1a)
- Flo2 (Flotillin 2)
- Cyp4g15 (Cytochrome P450 4g15)
- CG8960 (uncharacterized protein)
- mtd (mustard)
- bab1 (bric a brac 1)
- CG43796 (uncharacterized protein)
- mRpL4 (mitochondrial ribosomal protein L4)
- CG4440 (uncharacterized protein)
- halo (halo)
- CG18132 (uncharacterized protein)
- smog (smog)
- mamo (maternal gene required for meiosis)
- Hsp70Bc (Heat shock protein 70 Bc)
- BobA (Brother of Bearded A)
- Vha55 (Vacuolar H[+]-ATPase 55kD subunit)
- Snx3 (Sorting nexin 3)
- CG45545 (uncharacterized protein)
- CG1271 (uncharacterized protein)
- bnk (bottleneck)
- CG43271 (uncharacterized protein)
- Kmn1 (kinetochore Mis12-Ndc80 network component 1)
- CG34214 (uncharacterized protein)
- CG11699 (uncharacterized protein)
- CG15125 (uncharacterized protein)
- SteXh:CG42398 (SteXh:CG42398)
- CG34266 (uncharacterized protein)
- CG11018 (uncharacterized protein)
- CG33229 (uncharacterized protein)
- CG15382 (uncharacterized protein)
- CG13427 (uncharacterized protein)
- alphaTub84B (alpha-Tubulin at 84B)
- Tailor (tailor)
- E(spl)m8-HLH (Enhancer of split m8, helix-loop-helix)
- Hsp70Bb (Heat shock protein 70 Bb)
- Taf4 (TBP-associated factor 4)
- CG15876 (uncharacterized protein)
- Brd (Bearded)
- His1:CG33864 (histone H1)
- His1:CG33849 (histone H1)
- His1:CG33846 (histone H1)
- His1:CG33843 (histone H1)
- His1:CG33840 (histone H1)
- His1:CG33837 (histone H1)
- His1:CG33801 (histone H1)
- His1:CG33813 (histone H1)
- His1:CG31617 (histone H1)
- His4:CG33909 (histone H4)
- His4:CG33905 (histone H4)
- His4:CG33903 (histone H4)
- His4:CG33901 (histone H4)
- His4:CG33889 (histone H4)
- His4:CG33887 (histone H4)
- His4:CG33885 (histone H4)
- His4:CG33883 (histone H4)
- His4:CG31611 (histone H4)
- His3:CG33866 (histone H3)
- His3:CG33863 (histone H3)
- His3:CG33860 (histone H3)
- His3:CG33857 (histone H3)
- His3:CG33854 (histone H3)
- His3:CG33851 (histone H3)
- His3:CG33848 (histone H3)
- His3:CG33845 (histone H3)
- His3:CG33842 (histone H3)
- His3:CG33839 (histone H3)
- His3:CG33836 (histone H3)
- His3:CG33833 (histone H3)
- His3:CG33830 (histone H3)
- His3:CG33827 (histone H3)
- His3:CG33824 (histone H3)
- His3:CG33821 (histone H3)
- His3:CG33818 (histone H3)
- His3:CG33815 (histone H3)
- His3:CG33812 (histone H3)
- His3:CG33809 (histone H3)
- His3:CG33806 (histone H3)
- His3:CG33803 (histone H3)
- His3:CG31613 (histone H3)

Factor: mxc (multi sex combs)
